# CRD-mediated mRNA stabilization

Organism: Mus musculus
Source: Gene Ontology annotations
Aspect: biological process
Evidence codes: IBA biological aspect of ancestor; IEA electronic annotation; ISO sequence orthology; ISS sequence or structural similarity

An mRNA stabilization process in which one or more RNA-binding proteins associate with a sequence in the open reading frame called the coding region instability determinant (CRD).

Genes annotated directly (10):
- Ybx1 (Y box protein 1): involved in, ISS; IEA; ISO
- Dhx9 (DExH-box helicase 9): involved in, ISO
- Igf2bp1 (insulin-like growth factor 2 mRNA binding protein 1): involved in, ISS; IBA; IEA; ISO
- Igf2bp3 (insulin-like growth factor 2 mRNA binding protein 3): involved in, ISS; IBA; IEA; ISO
- Syncrip (synaptotagmin binding, cytoplasmic RNA interacting protein): involved in, IBA; ISO
- Igf2bp2 (insulin-like growth factor 2 mRNA binding protein 2): involved in, ISS; IBA; IEA; ISO
- Paip1 (polyadenylate binding protein-interacting protein 1): involved in, ISO
- Hnrnpu (heterogeneous nuclear ribonucleoprotein U): involved in, IEA; ISO
- Csde1 (cold shock domain containing E1, RNA binding): involved in, IBA; IEA; ISO
- Hnrnpd (heterogeneous nuclear ribonucleoprotein D): involved in, ISO

Identifier: GO:0070934
Synonyms: coding region determinant-mediated mRNA stabilization
Parent terms: is a mRNA stabilization
